GO term: rescue of stalled cytosolic ribosome
Species: Saccharomyces cerevisiae S288C
Database: Gene Ontology annotations
Description: A process of cytosolic translational elongation that takes place when a cytosolic ribosome has stalled during translation, and results in freeing the ribosome from the stalled translation complex.
Identifier: GO:0072344
Parent terms: is a cytoplasmic translational elongation; is a ribosome disassembly
Child terms with annotated genes: CAT tailing (2); protein-RNA covalent cross-linking repair (1)
Aspect: biological process
Evidence codes: IBA biological aspect of ancestor; IDA direct assay; IEA electronic annotation; IMP mutant phenotype; NAS non-traceable author statement

Genes annotated directly (20):
- SLH1 (RNA helicase): involved in, IMP PMID:28757607; IDA PMID:30893611; IMP PMID:32203490
- UBC4 (E2 ubiquitin-conjugating protein UBC4): involved in, IMP PMID:28757607
- DOM34 (ribosome dissociation factor DOM34): involved in, IDA PMID:24424461; IBA
- VMS1 (Vms1p): involved in, IDA PMID:29632312; IDA PMID:29875445; IDA PMID:31189955
- RQT4 (Rqt4p): involved in, IMP PMID:28757607; IDA PMID:36627279; IEA
- RQC2 (Rqc2p): involved in, NAS PMID:23178123; IDA PMID:25554787; IMP PMID:26943317; IDA PMID:36804914; 1 more
- MBF1 (multiprotein-bridging factor 1): involved in, IDA PMID:30465652; IDA PMID:36583309
- CDC48 (AAA family ATPase CDC48): involved in, NAS PMID:23178123
- GCN1 (Gcn1p): involved in, IDA (part of GCN2-mediated signaling) PMID:33338396; IDA PMID:33790014
- CUE2 (Cue2p): involved in, IDA PMID:36583309
- ASC1 (40S ribosomal protein RACK1 ASC1): involved in, IDA PMID:30465652; IBA
- CUE3 (Cue3p): involved in, IMP PMID:28757607; IDA PMID:36627279
- HBS1 (ribosome dissociation factor GTPase HBS1): involved in, IDA PMID:24424461; IBA
- RQC1 (Rqc1p): involved in, NAS PMID:23178123; IMP PMID:26943317; IDA PMID:27129255; IBA
- UFD1 (polyubiquitin-binding protein UFD1): involved in, NAS PMID:23178123
- NPL4 (nuclear protein localization protein 4): involved in, NAS PMID:23178123
- HYP2 (translation elongation factor eIF-5A): involved in, IDA PMID:23727016; IDA PMID:28392174; IDA PMID:36804914
- ITT1 (RBR-type E3 ubiquitin transferase): involved in, IMP PMID:37951215
- HEL2 (E3 ubiquitin-protein ligase HEL2): involved in, IMP PMID:28757607; IDA PMID:30609991; IDA PMID:31819057; IDA PMID:32615089; 3 more
- RKR1 (ubiquitin-protein ligase RKR1): involved in, NAS PMID:23178123; IDA PMID:26934223; IMP PMID:26943317; IDA PMID:27385828; 2 more

Complexes and other annotated entities (2):
- DOM34-HBS1 ribosome dissociation complex: involved in, IDA PMID:24424461
- Ribosome quality control complex: involved in, NAS PMID:23178123
